Organism: Homo sapiens
Source: Orphanet rare diseases and associated genes

Associated genes (1):
- SLC4A1 (solute carrier family 4 member 1 (Diego blood group)): disease-causing germline mutation(s)

Disease: Autosomal dominant distal renal tubular acidosis
A rare autosomal dominant form of distal renal tubular acidosis characterized by hyperchloremic metabolic acidosis often but not always associated with hypokalemia. Disease onset is in adolescence or adulthood and initial manifestations can include polyuria, polydipsia, muscle weakness and fatigue. Osteomalacia or osteopenia, hypercalciuria, nephrolithiasis and nephrocalcinosis may also develop. Renal failure has not been described.
Identifier: ORPHA:93608
Parent terms: is a Distal renal tubular acidosis
